# chromatin remodeling (GO:0006338)

Organism: Caenorhabditis elegans
Source: WormEnrichr library GO Biological Process AutoRIF
Set type: genes linked to the term through PubMed papers that mention both

Genes (96):
spr-5, egl-27, zfp-1, nhr-67, lab-1, cye-1, ufd-1, athp-2, lin-13, dpl-1, mes-4, set-16, lin-28, swsn-2.2, somi-1, pafo-1, cdc-73, rtfo-1, daf-16, snf-2, eri-1, gsp-1, lin-14, leo-1, lsy-2,
fos-1, ceh-18, hmg-1.2, eor-1, rba-1, lin-35, spt-16, let-60, ubxn-3, lin-15A, hpl-2, mel-28, pbrm-1, swsn-7, let-418, sao-1, swsn-9, lin-12, lin-53, mau-2, atx-2, sig-7, egl-43, osm-9, lig-4,
jmjc-1, hsf-1, coh-3, hsp-16.1, let-526, smc-3, psa-3, rbr-2, wsp-1, jun-1, mys-1, ehn-3, hif-1, htas-1, mep-1, let-23, swsn-1, chd-3, lin-8, cul-2, lsd-1, daf-12, ctr-9, hpl-1, sir-2.4,
htz-1, nurf-1, lin-56, pgl-1, ham-2, swsn-4, lin-3, sem-4, daf-3, ham-3, coh-4, rad-23, gsp-2, lin-40, lin-15B, htp-3, rec-8, lrr-1, lin-61, daf-2, air-2
